Set: HP_ALOPECIA_UNIVERSALIS
Species: Homo sapiens
Database: MSigDB 2026.2.Hs, Human Phenotype Ontology
Description: Alopecia universalis. Loss of all hair on the entire body. [https://orcid.org/0000-0002-0736-9199]
Exact source: HP:0002289

Members (15):
- AHSG (alpha 2-HS glycoprotein)
- AIRE (autoimmune regulator)
- DSP (desmoplakin)
- HR (HR lysine demethylase and nuclear receptor corepressor)
- IL2RA (interleukin 2 receptor subunit alpha)
- KRT81 (keratin 81)
- LMNA (lamin A/C)
- NHEJ1 (non-homologous end joining factor 1)
- PERP (p53 apoptosis effector related to PMP22)
- PKP1 (plakophilin 1)
- PTCRA (pre T cell antigen receptor alpha)
- RNU6ATAC (RNA, U6atac small nuclear)
- SNRPE (small nuclear ribonucleoprotein polypeptide E)
- TRPV3 (transient receptor potential cation channel subfamily V member 3)
- VDR (vitamin D receptor)
